FYPO:0010113
Schizosaccharomyces pombe, PomBase single-locus phenotype annotations

Identifier: FYPO:0010113

Genes whose perturbation gives this phenotype (1):
- plo1 (Polo kinase Plo1): plo1-as8 (amino_acid_mutation, Not assayed or wild type, Other) PMID:23222840
